GO term: L-histidine transmembrane transporter activity
Species: Candida parapsilosis CDC317
Database: Gene Ontology annotations
Description: Enables the transfer of L-histidine from one side of a membrane to the other. L-histidine is 2-amino-3-(1H-imidazol-4-yl)propanoic acid.
Identifier: GO:0005290
Parent terms: is a aromatic amino acid transmembrane transporter activity; is a basic amino acid transmembrane transporter activity; is a L-amino acid transmembrane transporter activity; is a azole transmembrane transporter activity
Aspect: molecular function
Evidence codes: IEA electronic annotation

Genes annotated directly (2):
- CPAR2_808640 (uncharacterized protein): enables, IEA
- AVT4 (Avt4p): enables, IEA
